# protein transporter activity

Organism: Sus scrofa
Source: Gene Ontology annotations
Aspect: molecular function
Evidence codes: IEA electronic annotation

Directly binding to a specific protein and delivering it to a specific cellular location.

Genes annotated directly (1):
- ANK3 (ankyrin 3): enables, IEA

Further genes annotated to more specific terms (13):
TOMM40L TOMM22 SEC62 TIMM17A TIMM23 TMED10 ABCA1 TOMM70 SEC61A1 TIMM22 TIMM17B SEC61G TOMM40

Identifier: GO:0140318
Parent terms: is a transporter activity
Child terms with annotated genes: transmembrane protein transporter activity (13)
